# NVP-AEW541

Organism: Homo sapiens
Source: Probes & Drugs

Targets (27):
- ACVR1 (activin A receptor type 1): biochemical pActivity 5.54
- BTK (Bruton tyrosine kinase): biochemical pActivity 5.12
- EGFR (epidermal growth factor receptor): biochemical pActivity 5.26
- ERBB2 (erb-b2 receptor tyrosine kinase 2): biochemical pActivity 5.39
- ERBB4 (erb-b2 receptor tyrosine kinase 4): biochemical pActivity 5.81
- FGFR1 (fibroblast growth factor receptor 1): biochemical pActivity 5.38
- FGFR2 (fibroblast growth factor receptor 2): biochemical pActivity 5.57
- FGFR4 (fibroblast growth factor receptor 4): biochemical pActivity 5.3
- FLT1 (fms related receptor tyrosine kinase 1): biochemical pActivity 6.22
- FLT3 (fms related receptor tyrosine kinase 3): biochemical pActivity 6.12
- FLT4 (fms related receptor tyrosine kinase 4): biochemical pActivity 5.62
- IGF1R (insulin like growth factor 1 receptor): biochemical pActivity 7.21; cellular pActivity 7.02
- INSR (insulin receptor): biochemical pActivity 6.0; cellular pActivity 6.05
- KCNH2 (potassium voltage-gated channel subfamily H member 2): biochemical pActivity 6.89; cellular pActivity 6.89
- KDR (kinase insert domain receptor): biochemical pActivity 5.15
- KIT (KIT proto-oncogene, receptor tyrosine kinase): biochemical pActivity 5.34
- LCK (LCK proto-oncogene, Src family tyrosine kinase): biochemical pActivity 5.25
- LYN (LYN proto-oncogene, Src family tyrosine kinase): biochemical pActivity 5.85
- MET (MET proto-oncogene, receptor tyrosine kinase): biochemical pActivity 5.42
- PDGFRA (platelet derived growth factor receptor alpha): biochemical pActivity 6.1
- PDGFRB (platelet derived growth factor receptor beta): biochemical pActivity 5.7
- PDK1 (pyruvate dehydrogenase kinase 1): biochemical pActivity 5.32
- PDPK1 (3-phosphoinositide dependent protein kinase 1): biochemical pActivity 5.05
- PIK3CG (phosphatidylinositol-4,5-bisphosphate 3-kinase catalytic subunit gamma): biochemical pActivity 5.5
- RET (ret proto-oncogene): biochemical pActivity 5.48
- SRC (SRC proto-oncogene, non-receptor tyrosine kinase): biochemical pActivity 5.4
- TEK (TEK receptor tyrosine kinase): biochemical pActivity 6.28
